Gene list: BL567 ()
Species: Homo sapiens
Database: Harmonizome dataset NURSA Protein Complexes
Set type: protein complex
Association: protein-protein complex associations by identification of protein in complex recovered using IP-MS
Measurement: protein complex by immuno-precipitation followed by mass spectrometry

Genes (123):
- GTF3C1 (general transcription factor IIIC subunit 1)
- TIMM8A (translocase of inner mitochondrial membrane 8A)
- IGFBP3 (insulin like growth factor binding protein 3)
- HSP90AA1 (heat shock protein 90 alpha family class A member 1)
- RACGAP1 (Rac GTPase activating protein 1)
- ACTL6A (actin like 6A)
- PARP1 (poly(ADP-ribose) polymerase 1)
- LDHA (lactate dehydrogenase A)
- RPL21 (ribosomal protein L21)
- RUVBL1 (RuvB like AAA ATPase 1)
- DHX9 (DExH-box helicase 9)
- DDX17 (DEAD-box helicase 17)
- CDC42BPA (CDC42 binding protein kinase alpha)
- HSPA8 (heat shock protein family A (Hsp70) member 8)
- SNRPD3 (small nuclear ribonucleoprotein D3 polypeptide)
- ZBTB33 (zinc finger and BTB domain containing 33)
- DDX5 (DEAD-box helicase 5)
- NOP53 (NOP53 ribosome biogenesis factor)
- NR1D2 (nuclear receptor subfamily 1 group D member 2)
- CTNND1 (catenin delta 1)
- RAD1 (RAD1 checkpoint DNA exonuclease)
- RFC5 (replication factor C subunit 5)
- DEK (DEK proto-oncogene)
- SEPTIN7 (septin 7)
- TRIML2 (tripartite motif family like 2)
- SMAD7 (SMAD family member 7)
- RFC1 (replication factor C subunit 1)
- TUBB4B (tubulin beta 4B class IVb)
- RPL27 (ribosomal protein L27)
- SEPTIN2 (septin 2)
- RFC4 (replication factor C subunit 4)
- POLR1C (RNA polymerase I and III subunit C)
- XPO4 (exportin 4)
- CNN2 (calponin 2)
- GMNN (geminin DNA replication inhibitor)
- HSPA6 (heat shock protein family A (Hsp70) member 6)
- SEPTIN9 (septin 9)
- NAT10 (N-acetyltransferase 10)
- PRDX1 (peroxiredoxin 1)
- HSPA1B (heat shock protein family A (Hsp70) member 1B)
- BLM (BLM RecQ like helicase)
- GTF3C3 (general transcription factor IIIC subunit 3)
- EIF4A3 (eukaryotic translation initiation factor 4A3)
- TARDBP (TAR DNA binding protein)
- ALDOA (aldolase, fructose-bisphosphate A)
- SNRPE (small nuclear ribonucleoprotein polypeptide E)
- KHSRP (KH-type splicing regulatory protein)
- ENO1 (enolase 1)
- TIMM13 (translocase of inner mitochondrial membrane 13)
- CSTF3 (cleavage stimulation factor subunit 3)
- HMGCS1 (3-hydroxy-3-methylglutaryl-CoA synthase 1)
- DSP (desmoplakin)
- TUBB (tubulin beta class I)
- XRCC6 (X-ray repair cross complementing 6)
- H4C16 (H4 histone 16)
- DDX3X (DEAD-box helicase 3 X-linked)
- RPLP2 (ribosomal protein lateral stalk subunit P2)
- NOP56 (NOP56 ribonucleoprotein)
- EEF1A1 (eukaryotic translation elongation factor 1 alpha 1)
- RFC3 (replication factor C subunit 3)
- GTF3C5 (general transcription factor IIIC subunit 5)
- NHP2 (NHP2 ribonucleoprotein)
- HUS1 (HUS1 checkpoint clamp component)
- MAGED2 (MAGE family member D2)
- EIF3B (eukaryotic translation initiation factor 3 subunit B)
- TOP1 (DNA topoisomerase I)
- TOP2B (DNA topoisomerase II beta)
- EXOSC6 (exosome component 6)
- LMNA (lamin A/C)
- FUBP1 (far upstream element binding protein 1)
- NPM1 (nucleophosmin 1)
- H2BC10 (H2B clustered histone 10)
- RPL11 (ribosomal protein L11)
- MDC1 (mediator of DNA damage checkpoint 1)
- PTBP1 (polypyrimidine tract binding protein 1)
- ELAVL1 (ELAV like RNA binding protein 1)
- FHL3 (four and a half LIM domains 3)
- HDAC1 (histone deacetylase 1)
- SFPQ (splicing factor proline and glutamine rich)
- TIMM8B (translocase of inner mitochondrial membrane 8 homolog B)
- LLPH (LLP homolog, long-term synaptic facilitation factor)
- NR2C2 (nuclear receptor subfamily 2 group C member 2)
- NUMA1 (nuclear mitotic apparatus protein 1)
- XRCC5 (X-ray repair cross complementing 5)
- FHL2 (four and a half LIM domains 2)
- TCOF1 (treacle ribosome biogenesis factor 1)
- POLR1B (RNA polymerase I subunit B)
- BHLHE40 (basic helix-loop-helix family member e40)
- ELOC (elongin C)
- EEF1A2 (eukaryotic translation elongation factor 1 alpha 2)
- SNRPF (small nuclear ribonucleoprotein polypeptide F)
- WRNIP1 (WRN helicase interacting protein 1)
- RPL13 (ribosomal protein L13)
- DDX39A (DExD-box helicase 39A)
- NLRC3 (NLR family CARD domain containing 3)
- PCBP2 (poly(rC) binding protein 2)
- RPL8 (ribosomal protein L8)
- PPP1R12B (protein phosphatase 1 regulatory subunit 12B)
- DYNLL2 (dynein light chain LC8-type 2)
- TLNRD1 (talin rod domain containing 1)
- EIF3G (eukaryotic translation initiation factor 3 subunit G)
- RUVBL2 (RuvB like AAA ATPase 2)
- SMARCA1 (SNF2 related chromatin remodeling ATPase 1)
- TUBA3E (tubulin alpha 3e)
- RPS14 (ribosomal protein S14)
- HNRNPM (heterogeneous nuclear ribonucleoprotein M)
- CPAMD8 (C3 and PZP like alpha-2-macroglobulin domain containing 8)
- PRPF19 (pre-mRNA processing factor 19)
- EIF3I (eukaryotic translation initiation factor 3 subunit I)
- TOP2A (DNA topoisomerase II alpha)
- RPS18 (ribosomal protein S18)
- HNRNPU (heterogeneous nuclear ribonucleoprotein U)
- CCT4 (chaperonin containing TCP1 subunit 4)
- KLF10 (KLF transcription factor 10)
- MATR3 (matrin 3)
- H2AC8 (H2A clustered histone 8)
- TXN (thioredoxin)
- TRIP13 (thyroid hormone receptor interactor 13)
- PKD1 (polycystin 1, transient receptor potential channel interacting)
- RPS4Y1 (ribosomal protein S4 Y-linked 1)
- HSPB1 (heat shock protein family B (small) member 1)
- RPLP0 (ribosomal protein lateral stalk subunit P0)
- ANXA2 (annexin A2)
